chromatin silencing at telomere (GO:0006348)
Drosophila melanogaster, FlyEnrichr library GO Biological Process GeneRIF Predicted zscore

Set type: genes predicted for the term from their co-expression with genes already linked to it

Genes (10):
asl Bub3 Caf1-55 CoRest FLASH His2Av Mcm10 Nlp polo Ran
